ALAS1 messenger RNA (ALAS1 mRNA)
Therapeutic Target Database, successful target

Gene: ALAS1
Synonyms: ALAS-H; 5-aminolevulinic acid synthase 1; Delta-ALA synthase 1; Delta-aminolevulinate synthase 1
Class: mRNA target
EC number: EC 2.3.1.37

Drugs by highest clinical status
Approved: Givosiran
